Organism: Homo sapiens
Source: Gene Ontology annotations
Aspect: biological process
Evidence codes: IBA biological aspect of ancestor; IDA direct assay; IEA electronic annotation; IMP mutant phenotype; NAS non-traceable author statement; TAS traceable author statement

Genes annotated directly (23):
- CHMP1A: involved in, IDA PMID:16554368; IEA
- CHMP1B: involved in, IDA PMID:16554368; IEA
- CHMP2A: involved in, IDA PMID:16554368; IEA
- CHMP2B: involved in, IDA PMID:16554368; IEA
- CHMP3: involved in, IDA PMID:16554368; TAS PMID:21118109; IEA
- CHMP4A: involved in, IDA PMID:16554368; IMP PMID:21975012; IEA
- CHMP4B: involved in, IDA PMID:16554368; IMP PMID:21975012; IEA
- CHMP4BP1: involved in, IEA
- CHMP4C: involved in, IDA PMID:16554368; IEA
- CHMP5: involved in, IMP PMID:15644320; IDA PMID:16554368; IEA
- CHMP6: involved in, IDA PMID:16554368; IEA
- CHMP7: involved in, IDA PMID:16554368; IEA
- EXPH5 (exophilin 5): involved in, IMP PMID:19966785; IBA
- RAB27A (RAB27A, member RAS oncogene family): involved in, IMP PMID:19966785; IEA
- RAB27B (RAB27B, member RAS oncogene family): involved in, IMP PMID:19966785; IEA
- RUBCN (rubicon autophagy regulator): involved in, TAS PMID:21118109
- SNF8 (SNF8 subunit of ESCRT-II): involved in, TAS PMID:21118109; IMP PMID:38423010; IEA
- SYTL4 (synaptotagmin like 4): involved in, IMP PMID:19966785
- UVRAG (UV radiation resistance associated): involved in, TAS PMID:21118109
- VPS25 (vacuolar protein sorting 25 homolog): involved in, IEA
- VPS4A (vacuolar protein sorting 4 homolog A): involved in, NAS PMID:16505166
- VPS4B (vacuolar protein sorting 4 homolog B): involved in, NAS PMID:16505166
- VTA1 (vesicle trafficking 1): involved in, IMP PMID:15644320

Shown not to apply (1):
- MITD1 (microtubule interacting and trafficking domain containing 1): involved in, IMP PMID:23015756; IMP PMID:23045692

Complexes and other annotated entities (2):
- VPS4A/B complex: involved in, NAS PMID:16505166
- ESCRT-III complex: involved in, IDA PMID:16554368

Further genes annotated to more specific terms (24):
- DENND10 (DENN domain containing 10)
- HGS (hepatocyte growth factor-regulated tyrosine kinase substrate)
- LAPTM4B (lysosomal protein transmembrane 4 beta)
- LYST (lysosomal trafficking regulator)
- MVB12A
- MVB12B
- PDCD6IP (programmed cell death 6 interacting protein)
- PTPN23 (protein tyrosine phosphatase non-receptor type 23)
- RILP (Rab interacting lysosomal protein)
- RUFY4 (RUN and FYVE domain containing 4)
- SNX32 (sorting nexin 32)
- SORT1 (sortilin 1)
- STAM (signal transducing adaptor molecule)
- STAM2 (signal transducing adaptor molecule 2)
- TSG101 (tumor susceptibility 101)
- UBAP1 (ubiquitin associated protein 1)
- UBXN6 (UBX domain protein 6)
- VCP (valosin containing protein)
- VPS28 (VPS28 subunit of ESCRT-I)
- VPS36 (vacuolar protein sorting 36 homolog)
- VPS37A (VPS37A subunit of ESCRT-I)
- VPS37B (VPS37B subunit of ESCRT-I)
- VPS37C (VPS37C subunit of ESCRT-I)
- VPS37D (VPS37D subunit of ESCRT-I)

GO term: multivesicular body sorting pathway
A vesicle-mediated transport process in which transmembrane proteins are ubiquitylated to facilitate their entry into luminal vesicles of multivesicular bodies (MVBs); upon subsequent fusion of MVBs with lysosomes or vacuoles, the cargo proteins are degraded.
Identifier: GO:0071985
Parent terms: is a vesicle-mediated transport
Child terms with annotated genes: endosome transport via multivesicular body sorting pathway (41)
